Organism: Homo sapiens
Source: Harmonizome dataset DISEASES Text-mining Gene-Disease Association Evidence Scores
Set type: disease
Association: gene-disease associations from automated text-mining of biomedical literature
Measurement: association by text-mining

Genes (1062):
MYCN, NUMBL, ENO2, NGF, TH, CASP3, ALK, TP53, CD177, KNG1, AKT1, CASP8, BAX, VIP, DDX1, SYP, NTS, ADCY2, NCAM1, BDNF, PHOX2B, NGFR, DBH, MDM2, MYC,
NTRK1, GNA15, EPHB6, CHAT, SLC6A2, GNA11, PSENEN, ASCL1, PRNP, OPRM1, CASZ1, C1QBP, SST, BIRC5, CD99, MAP2, IL2, JUN, ACHE, GAP43, NPY, FTL, FTH1, SCN2A, CHGA,
PRAF2, BACC1, CD34, HRAS, HTR3A, EWSR1, CASP9, ST8SIA4, CD44, CREB1, TNFSF10, NTRK2, PARP1, RET, BCL2L1, ANXA5, CAMTA1, IGF1, TRIM16, RASSF1, ID2, IGF2, CDKN1A, GNS, NFIC,
NFIX, CHRNA4, FOS, HDAC9, CCND1, SRC, POMC, ODC1, EFNB3, RNF26, PDYN, ABCB1, MAPT, CALM3, CALM2, CAST, CALM1, MTOR, PSEN1, SOD2, FGF19, ELAVL4, DLK1, B3GAT1, UBE4B,
DDC, NME1, DYRK1A, MAPK8, MDK, FOXR1, LMO3, TOP1, P2RY2, FLI1, IGF1R, L1CAM, PENK, DRGX, FN1, CNTN5, B4GALNT1, POU4F2, CDKN2A, NF1, ZMYND10, HSPA4, ABCC3, BCL2, OPRL1,
FAAH, REST, DFFA, KIF1B, ADCY4, HLA-B, VEGFA, GAPDH, ST8SIA1, MAP4, DCX, CEND1, FAM163A, ST8SIA6, LMO1, SKP1, CDK1, ADCY7, BACE1, C2CD2L, GRPR, JAG2, GFAP, MCRIP2, GDNF,
MYBL2, CDK11A, SSTR2, GSK3B, CD9, PNOC, CACYBP, DIABLO, TAC1, CHPF, HPRT1, NPR1, GUCY2C, NHLH2, CD81, APP, LPAR1, ADCY1, BCL9L, KIF1A, CSF2, ADCY3, MARCKS, DUSP26, ENO1,
PTEN, STMN2, MMP2, HIF1A, DNTT, HMOX1, BNIP2, STAT3, ADAM10, CNTF, GRP, ADCY10, AURKA, STON2, BCL2L11, PTER, NBAS, PROM1, RABAC1, DHRS3, BECN1, SHC1, MAP1B, CAT, HOXD4,
CASP2, BARD1, STX18, ADCY9, HOXC9, JUND, IGHV3-30, CDK5, NES, ADCY6, EFNB2, ADCY5, PEX14, DDIT3, FGF2, HSP90AA1, ST8SIA2, MYCL, KDM1A, NRCAM, MAOA, PHOX2A, RAB15, LZIC, NTF3,
MMP9, SYN1, EGR1, EXTL1, DES, CHGB, TP73, ARID3B, DNAH8, AVP, NGB, ABCC1, XIAP, NBL1, NOTCH1, KRAS, SKP2, ZW10, RRP1, CENATAC, RETREG3, ZCCHC8, VMA22, ABTB3, POLE2,
PAX3, NEFH, FANCL, H3-7, HOXD8, ADCY8, ADCYAP1, BMI1, MTHFS, PREP, NTF4, H3-3B, H3-3A, EVI5, CASP10, PTPN11, DPYSL3, MAOB, RARS1, SLC35E2A, KLHL29, CACNA1I, NME2, KLF14, WDR35,
C2CD2, TAF13, ASB5, ASB11, GPRIN1, CDK4, SSR2, MME, CLMN, JPT2, HOXD1, ADRA2B, MAGEA3, SMUG1, MEIS1, MIR17, CCNB1, TNF, GLB1, GLI1, PHLDB1, UQCRQ, FBXO6, CYP26A1, PTPA,
DYNC1LI1, NEUROD6, GPX1, MAX, LIN28B, RARB, EMP3, TYRO3, CDK2, ANPEP, WSB1, PAX7, PIK3CD, UGCG, ATRX, THY1, NRAS, UGT8, MYOG, HOXC6, HSPA8, MAPK3, ENTPD2, CRABP2, EML4,
CDC42, TUBA1A, TSN, ARID3C, NDUFB11, OAZ2, SERPINE2, TRAPPC3, CDKN1B, RASSF5, LRRN1, ZNF423, MFRP, KDR, NEU4, MXI1, SP1, NEU3, NFKBIA, POU4F1, ADM, GPX5, FASLG, AHCY, GPX4,
FLT1, TAF12, SLC44A1, GAL, MADD, CNR1, NAGK, MAP2K1, CHAF1A, SUCLG2, TIMP2, CXCL12, PHF1, BCHE, PCNA, KIDINS220, RNF207, DKK3, DDX47, ANKFY1, GRB2, NEFM, ERBB2, PCYT1B, CD4,
PSMC6, GTF2F2, ASZ1, RBSN, PLA2G1B, GJD3, EGFR, CARD17P, NPS, NRSN2, HDAC2, PTPRD, PNPLA6, COQ5, RIC8B, ACTR10, BIN1, ELAVL2, NME1-NME2, OXCT1, LRP10, SSR1, PKM, TNFSF9, UBE2K,
TACC3, RAC3, SMPD2, INSR, NRGN, PFDN1, ZNF174, AIFM1, NAV2, CNPY2, TMSB15A, RAB13, RTN3, ZBTB14, UBE4A, SNX12, RAC1, CHEK1, B2M, RB1, PCDH11X, SHF, TXN, PCDHB1, TCF4,
HPCAL4, MXD1, NCOA7, SPTAN1, SDHAF1, CRH, SIRT1, HSD17B12, SHC3, MIR184, STMN1, DECR1, HDAC8, PVR, BBC3, CPEB2, ACSS3, RTN4R, TMPRSS5, TOP2B, NRF1, MAPK14, SCTR, WEE1, RGS19,
HK2, ALDH1L2, CNN1, HAND2, NEDD1, CDK6, ZWILCH, HLA-A, METAP2, SMCO4, HPCAL1, AMD1, CDKN2B, HNRNPK, LPAR3, GPC3, PLK1, AZIN1, CAMK2G, HACE1, DDX4, HINFP, CASP6, TRPC7, DCC,
CDK9, NECTIN1, PKLR, IGKV1-17, DUSP12, TF, ALB, DNMT3B, UBAP2L, TMEM25, RHD, GSKIP, CEP63, UQCR10, SLC25A51, PXN, CLDN24, NDRG1, GSTA3, GSTA2, HSF1, FRYL, ISL1, P2RY6, GSTA4,
TACR1, IFNA1, ARCN1, CHRM3, TTL, POU2F2, GRK3, NPM1, XRCC6, GSTA1, RBFOX3, ADRA2C, HMGA1, STIP1, GDPD5, ZNF708, ZNF138, TERT, URGCP, PSEN2, GMFB, APBA3, PIP4K2B, ABCC4, PPARG,
RSRC2, DNM2, ST8SIA3, QSOX2, ZBTB35, CENPE, PCBP3, HDAC6, GCLC, MAGEA1, MYOD1, RNF13, ACTG1, GMEB1, KCNC1, ITGB1, HDAC1, LTK, TP53INP2, CEP162, PTN, AFP, GNAZ, SCG2, CLSTN1,
ZHX2, TGM2, NOL3, SDHB, NTN1, PPP3R1, CDCA7L, ELAVL3, DAPK1, CD226, MTDH, BIRC2, TGFB1, SMC6, BRAF, HTR1A, ACTB, IFNB1, DEPP1, CRYZ, CUL9, SPARC, GALNT9, RNASE1, ID1,
APLP1, CCM2, DUSP5, ITGA2, EGR4, HNRNPF, NPFF, MAP3K5, DYNLL1, CDH2, PCDH11Y, IGFBP6, NEDD4, ADCYAP1R1, CALCA, S100A6, CRADD, DRAP1, PDCL2, ANK2, CALR, PTGDS, CADM1, CUL7, STMN4,
APAF1, INS, NPPA, CD276, IGFBP2, MTMR7, AATF, NBR1, TFE3, PTGS2, CSN1S1, MYB, SOX2, GAGE12I, DRD4, VAV1, H2AX, MNX1, LACTB2, KCNA2, OXCT2, EFNA2, GRK2, CTNNBIP1, TMEM100,
MAG, CXCR4, ALPG, ALPP, MCM7, ALPL, VEGFC, IGSF11, NRTN, KLF4, MGAM, DISP2, INSM1, HLA-C, ABCG4, CASP4, P2RX7, ECEL1, MCF2, WNT5A, CD86, NECTIN3, HLA-G, IL1B, CHRNA3,
NEFL, RBP7, SKA3, CHD3, MN1, PHB1, UBE2S, DRD2, HSP90B1, ZNF148, ZNF132, SLAMF6, SCG3, HOXD3, IGFBP5, NPDC1, PLEKHG3, RGS5, NANOG, AARSD1, DCLK1, PARK7, CYC1, WAC, ACY3,
SEBOX, HMGN3, NKAIN2, ATG7, COX7C, B4GALNT3, CD80, TRAPPC4, GDAP1L1, HNRNPR, NQO2, APLP2, MAPRE3, SHH, CSF3, KIF3C, SNRNP200, RRM2, BTG2, FGF1, DISP3, TRPV1, RTN1, HSPA13, KCNH2,
SLC8A3, RACK1, PIAS2, GABARAPL2, KLF9, DSCC1, ENPEP, HTT, CERK, NQO1, TFRC, CD19, FADD, TGM1, COL18A1, PPM1D, MET, ID3, GPX7, PTPRC, LIMK2, TMSB10, DDX6, DRG2, ATM,
HSF4, RASGEF1B, WT1, GJA5, RAPGEF6, CORO1B, CORT, ATF3, HDAC10, KLF10, NR4A3, KCNQ3, LDB3, KIF13B, GREM1, INPP5K, TTF1, APOE, PLPP1, ICAM1, GAS7, MAP3K13, YY1, ALG13, EAPP,
EPAS1, SRSF1, FUT4, CELF2, POLN, RPL37A, CNGA2, DMAP1, PLCG1, EIF4B, TMTC1, MCL1, HOXC8, MIPOL1, OPN5, DKK2, MIR93, STC2, PLG, EIF2AK3, LGALS1, ERBB4, PTCH1, ABCG2, PDC,
CTNNB1, SLC18A2, ESR1, SCN8A, KLK1, VSNL1, RAB3IP, RBMS3, CTSB, HOXD9, MECOM, TNKS, CX3CL1, USP24, FOXO3, ASB9, AURKB, ASIC2, INSRR, CTSL, ANXA7, NOA1, MTMR9, SRSF10, PANX1,
CRMP1, ASXL3, GALNT13, PLEK, KHSRP, FAM162A, ERBB3, DHCR24, DUT, RPS25, TUBB4B, DOCK6, H4C3, H4C2, H4C1, H4C6, H4C5, H4C4, H4C12, H4C11, H4C9, H4C8, H4C15, GATA2, PAX2,
H4C14, CHST14, ZBTB17, GREM2, H4C13, KLHL1, CDKN2D, CYTL1, H4C16, FYN, TNFRSF9, DPYS, CARS1, OAZ1, GRM8, TMOD2, ARPC5L, HSPB1, CDC25C, ARID4A, ZNF133, UCP3, CCNT1, TIMP3, EIF2AK2,
GALP, FOSB, CAV1, SMC2, CASP7, SQSTM1, CNTN3, FAXDC2, RHOT2, VDAC1, RTN4, FOXA1, KEAP1, RPS6KB1, LMO4, ADA, SP3, PPP1R1A, GUK1, ATG5, ATP8A1, NCSTN, HOXD10, CYP46A1, BPTF,
TRPM2, ACSS2, LGALS3, MB, DKK1, TYR, GRK6, DVL1, TWIST1, CHD4, MRPS22, GSR, ETV4, NT5E, PGAM1, MGAT5B, CANT1, LMTK1, ARL15, CALB1, CNTN6, ZBTB38, KLRK1, MIF, TPM4,
ERAS, BIRC6, ARPC5, VEGFB, SLC31A1, B3GNT3, KCNH3, ENOX1, EPB41L2, ADM2, SYNJ2BP, MCM10, HHAT, HK1, AJAP1, INA, TSPO, LAMTOR2, KMT2A, SIRT2, GJA1, TENM1, EPOR, SLC12A5, PTPN12,
GRIN2D, CELA2A, GPR18, NBPF10, NFE2L2, DVL3, LGALS3BP, RASSF2, PIDD1, GSTP1, SDC2, NHERF4, MAP3K12, BMP2, ACP3, UPB1, IGFBP3, PAPSS1, NAB2, GFI1, BDP1, GAGE1, ANTXR1, BIRC7, SNX27,
CTH, PAFAH1B2, ALCAM, ADAM17, NDN, PGK1, GALR1, NNAT, RANBP9, CAPZA1, CBL, RNASEH2A, GALR2, ZAR1, BNIP1, KIF13A, CNNM2, ELOA, GRIK4, DUSP14, MPRIP, BDH2, NT5C1A, BMP7, HCN2,
LST1, TRDMT1, B4GALT2, LYAR, NIN, RASSF7, CS, GJD2, APH1A, RAB6A, PRKN, IL6, BIRC8, LCMT1, TAOK1, THRSP, KCNQ2, THBS1, DISP1, RFK, RBP2, SERPINA6, GALNT15, VBP1, MAP3K10,
RNPEP, SCRT1, SIN3B, PRLH, FLII, BACH1, SERPINB3, CD6, CDC20, PTK2B, CELF1, COPA, KRT20, NOTO, SKI, WASF3, ENO3, PTGER4, GDF6, FABP7, TAGLN, NLRC4, E2F3, PDXK, NRDC,
MAF, FRS2, OSCAR, RUNX3, HLA-DOB, MIB1, PRIMA1, ELP1, NMT1, CALB2, DAP, FGF8, MLANA, KRT1, SULT2B1, COIL, KRT5, UTS2, CD82, FGFR1, TOP3A, CYLD, CXCR5, CENPV, GLI2,
RBP3, HTRA1, PER3, HCRT, CD58, CXCL13, MAEA, DCXR, PDLIM7, EDNRB, MGMT, PGRMC1

Gene list: neuroblastoma
A neuroblastic tumor characterized by the presence of neuroblastic cells, the absence of ganglion cells, and the absence of a prominent Schwannian stroma formation.. A common neoplasm of early childhood arising from neural crest cells in the sympathetic nervous system, and characterized by diverse clinical behavior, ranging from spontaneous remission to rapid metastatic progression and death. This tumor is the most common intraabdominal malignancy of childhood, but it may also arise from thorax, neck, or rarely occur in the central nervous system. Histologic features include uniform round cells with hyperchromatic nuclei arranged in nests and separated by fibrovascular septa. Neuroblastomas may be associated with the opsoclonus-myoclonus syndrome. (From DeVita et al., Cancer: Principles and Practice of Oncology, 5th ed, pp2099-2101; Curr Opin Oncol 1998 Jan;10(1):43-51)|A common neoplasm of early childhood arising from neural crest cells in the sympathetic nervous system, and characterized by diverse clinical behavior, ranging from spontaneous remission to rapid metastatic progression and death. This tumor is the most common intraabdominal malignancy of childhood, but it may also arise from thorax, neck, or rarely occur in the central nervous system. Histologic features include uniform round cells with hyperchromatic nuclei arranged in nests and separated by fibrovascular septa. Neuroblastomas may be associated with the opsoclonus-myoclonus syndrome (MeSH). (Experimental Factor Ontology, EFO_0000621)
